Organism: Homo sapiens
Source: miEAA, GO Annotations indirect mature

microRNAs (58):
hsa-miR-3173-3p, hsa-miR-6847-3p, hsa-miR-149-3p, hsa-miR-2355-3p, hsa-miR-6830-5p, hsa-miR-4510, hsa-miR-6129, hsa-miR-3153, hsa-miR-4435, hsa-miR-370-3p, hsa-miR-6130, hsa-miR-6783-5p, hsa-miR-4755-3p, hsa-miR-6748-5p, hsa-miR-6133, hsa-miR-3187-3p, hsa-miR-19b-3p, hsa-miR-26b-5p, hsa-miR-4756-5p, hsa-miR-4779, hsa-miR-6893-3p, hsa-miR-1303, hsa-miR-6835-5p, hsa-miR-3614-3p, hsa-miR-6127,
hsa-miR-6759-5p, hsa-miR-1249-5p, hsa-miR-1321, hsa-miR-6882-3p, hsa-miR-4728-5p, hsa-miR-3124-5p, hsa-miR-6891-5p, hsa-miR-4739, hsa-miR-5681a, hsa-miR-4769-3p, hsa-miR-561-5p, hsa-miR-483-5p, hsa-miR-6733-5p, hsa-miR-676-3p, hsa-miR-5580-5p, hsa-miR-6883-5p, hsa-miR-6797-5p, hsa-miR-6817-5p, hsa-miR-5590-5p, hsa-miR-6881-5p, hsa-miR-6785-5p, hsa-miR-4437, hsa-miR-193b-5p, hsa-miR-548s, hsa-miR-19a-3p,
hsa-miR-324-3p, hsa-miR-181a-5p, hsa-miR-6793-5p, hsa-miR-299-3p, hsa-miR-588, hsa-miR-335-5p, hsa-miR-4701-5p, hsa-miR-6739-5p

microRNA set: negative regulation of intralumenal vesicle formation (GO:1905366)
